# GOBP_REGULATION_OF_TELOMERE_CAPPING

Organism: Mus musculus
Source: MSigDB 2026.2.Mm, GO biological process

regulation of telomere capping

Members (14):
Ankrd66, Atm, Ercc1, Ercc4, Hnrnpd, Nabp2, Nbn, Potefam3a, Rad50, Rtel1, Smg6, Terf2, Tnks, Tnks2

Exact source: GO:1904353
